SIX3 (Homo sapiens): relations recorded in MSigDB transcription factor motif sets

SIX3 has its expression controlled by AR; ATP12A; CRX; CUX1; GFI1; LEF1; MEF2A; PAX4; PRRX2; VSX1.